# PMC6592166-thnov09p4141s4.xlsx-LC001 Up 73 sigGenes log2TE-geneSymbol

Organism: Homo sapiens
Source: Enrichr library Rummagene signatures
Set type: gene sets mined from supplementary tables of open-access papers
Resource: https://rummagene.com/

Labelled up (74):
ACAP3, ACSM5, ADH1A, ADH1B, ADH1C, ATF5, ATP11A, BRD4, CBX6, CD93, CHD3, CLCN7, COL1A1, COL1A2, COL27A1, COL3A1, COL5A1, COPS7B, DACT3, DGCR2, DOT1L, ERF, FOXK1, GPC1, GUK1,
HMG20B, IGSF1, IL4R, JUND, KAT2A, LOXL4, LRRC1, MARCKSL1, MBD3, MDK, MGRN1, MIDN, MKNK2, MLXIPL, MYO1G, NCKAP5L, NELFB, NFIC, NOTCH3, NR1I2, PER1, PIGS, PXN, RAPGEF1, RBP1,
RPS19BP1, SEPTIN9, SH3GLB2, SLC12A9, SLC35E2A, SLC35E2B, SNAP47, SNED1, SNRNP70, SOX13, SPINT2, SYDE2, SYNPO, THEM6, TIPE1, TMEM129, TNRC18, TNS1, TSPAN14, UBALD1, VWA1, WIZ, ZBTB7A, ZNF512B

Study: PMC6592166
